# PHF7

Organism: Homo sapiens
Source: miEAA, NPInter mature

microRNAs (6):
hsa-miR-338-3p hsa-miR-320b hsa-miR-409-5p hsa-miR-320d hsa-miR-320c hsa-miR-4429
